Organism: Homo sapiens
Source: Gene Ontology annotations
Aspect: molecular function
Evidence codes: IDA direct assay; IEA electronic annotation

Genes annotated directly (1):
- PCK1 (phosphoenolpyruvate carboxykinase 1): enables, IDA PMID:32322062; IEA

GO term: protein serine kinase activity (using GTP as donor)
Catalysis of the reactions: GTP + L-seryl-[protein] = GDP + H+ + O-phospho-L-seryl-[protein].
Identifier: GO:0106264
Parent terms: is a protein kinase activity
